Relations of Homo sapiens SPHKAP in curated interaction databases, through Pathway Commons

SPHKAP interacts with CUL4B (BioGRID) [PMID 30945288]; KIF14 (BioGRID) [PMID 31586073]; LNX1 (BioGRID) [PMID 16324299]; PPTC7 (BioGRID) [PMID 27499296]; PRELID3B (BioGRID) [PMID 27499296]; SPHK1 (IntAct/HPRD) [PMID 12080051]; SYCE1L (BioGRID) [PMID 32296183].